Compound: NAFTOPIDIL
Species: Homo sapiens
Database: DGIdb

Targets (6):
- ADRA1A (adrenoceptor alpha 1A): TTD
- ADRA1D (adrenoceptor alpha 1D): inhibitor; ChEMBL
- CACNA1H (calcium voltage-gated channel subunit alpha1 H): DTC
- CBX1 (chromobox 1): DTC
- EHMT2 (euchromatic histone lysine methyltransferase 2): DTC
- MAPK1 (mitogen-activated protein kinase 1): DTC
